SCAMP1 (Homo sapiens): relations recorded in MSigDB transcription factor motif sets

SCAMP1 has its expression controlled by FOXF2; FOXI1; FOXJ1; FOXJ2; HMGA1; HSF1; JUN.